# PRDM14 (PR/SET domain 14)

Organism: Homo sapiens
Source: ChEA3 tissue library, lymphatic
Content: genes co-expressed with the factor in samples of this tissue

Co-expressed genes (300):
FLJ42102, AL365202.1, DNAJB7, OPRM1, SRARP, MAS1, SPATA1, AC005086.1, KLC3, CCDC83, ANKRD45, FOXL2NB, PDE6A, RP11-597D13.7, NAP1L6P, RP5-1000K24.2, MTCO3P21, CYP4F8, RP11-266I3.1, CFAP206, MEIOC, MAGEA10, RP11-386I23.1, HYKK, RTBDN,
RPL21P123, KIF6, SLC14A2, MRPS17P1, SLC19A4P, IZUMO2, TMPRSS11BNL, OLA1P3, SEC14L5, ATP5MGL, RP11-586D19.1, IGHVII-28-2, CLLU1, RP11-44D5.1, CLEC3A, TMEM210, LRRC37A5P, YWHAQP5, OR7E94P, CFL1P1, GALR1, EFCAB5, MOBP, NDE1P2, TMEM52B,
PPP5D1P, MTRNR2L7, SLC28A2, AL353662.1, RP11-531F16.3, RP11-307A17.2, RP11-597G23.1, OR7A5, FTLP6, RP13-198D9.4, NAP1L4P1, RP13-130D24.1, FFAR4, PSMD10P2, RP1-190J20.2, CCDC62, ZNF562, AL645728.1, AKR1B10P2, PCDHA10, RP11-188C12.2, TVP23C, AMD1P4, EIF3EP2, RP11-159F24.2,
PLEKHD1, RBMY2FP, IQCF3, REDIC1, AC074019.2, NPAP1, RP11-484L7.2, CEACAM22P, XAGE5, TM4SF20, IGHVII-23-1, ATXN7, PNPLA5, IZUMO1, FOXP1, PRR19, COX7CP1, BOLL, KCNA7, SMIM31, AC090154.1, HYAL4, RP11-201O14.2, RPS2P45, STAC2,
CTA-276O3.4, HECW1, RP3-425C14.6, PABPC1P11, GSTT4, SAXO5, MYLK3, ZNF506, AP001052.1, MAP3K15, RP11-570L14.1, RP11-687F6.4, ZIK1P1, RP11-77H9.1, ZEB2P1, CA6, RP11-368M16.3, HAP1, DPF1, KRT18P59, AC131263.1, ZNF639, STK31, NYAP2, SEC14L3,
PROSER3, AL356289.1, CFAP107, AC008686.1, MTRNR2L5, SRSF12, RP3-453I5.2, RP11-712B9.6, SLC25A21, RP11-231P20.6, OPRD1, RP5-1198O20.5, EREG, AL353898.1, CHRM5, CPLX4, RP11-454F8.2, AF111168.1, TYW5, IGKV3D-7, RP11-253I19.4, ZNF430, TMEM105, SIPA1L1, PCDHB1,
UBE3D, RGR, AKR1B15, CYP3A43, REL, AC073333.1, PNLIPP1, FAM151B, PDE11A, MYH7B, RP11-182I10.1, PTK6, TPM4P1, MOGAT3, RAB2B, PANO1, CELP, WHAMMP2, GABRA4, ABC7-42418200C9.1, BNIP3P28, GDF5-AS1, CCDC174, RP1-34L19.1, AC063976.7,
CACNG8, RP1-27O5.3, CH17-60O17.11, IGHVII-44-2D, KAT6A, RNF222, FBXL20, RP11-503N18.5, PCDHGB9P, RSBN1, SH2D6, CTC-454I21.3, PRSS40A, RP11-176H8.1, FAM9B, ZNF157, ZNF284, P2RX3, ACP7, RP11-302M6.4, ASB14, AC004953.1, RP11-1113L8.6, LINC02210, LDHBP1,
STPG1, RNMT, SESN3, CFAP221, CELA2A, CD44, OTUD4, NDE1, MGAT4EP, ARHGAP42P5, NR2E1, USF3, CRYBB2P1, FUT2BP, BRD10, CTD-2521M24.4, PATE2, ARRDC5, BEND2, OR8S1, SLC5A5, MINAR2, HOOK3, FARP2, CATSPERG,
RP11-428G5.7, RP11-624J6.2, SLC7A14, AC004824.1, AC004824.2, KMT2A, PHACTR2P1, MTRNR2L11, SLC18A1, LRRD1, RP11-662B19.1, AC107081.1, HEATR6, RP5-1049G16.4, TRPM8, HIVEP2, TERB1, IL1B, FOXI3, CFAP97D1, ASH1L, ABCB11, ZNF141, HNRNPA1P3, EPPIN,
PHLPP1, RUBCN, RP11-99A14.1, RP11-274B21.1, NFKB1, ZBTB25, C1orf141, RP11-358L22.2, RP11-30L15.4, PABPC1P1, AL596220.1, AC110926.4, SLC6A20, NPAP1P3, CCDC160, AK7, RP11-849H4.2, RP11-62J1.3, CSPG4P12, JARID2, GYG2P1, AGGF1P8, MED17, WHAMM, NOS1,
NDUFB5P1, USP9YP3, SPATA17, ECT2L, RP11-111M22.2, RP11-123C21.2, MTRNR2L6, CTB-20D2.1, POU5F2, GADL1, RP11-478C6.4, HNRNPA3P15, COA1, EP300, KCNJ6, USP24, RP11-294O2.1, AGBL4, STC1, CEP135, BBIP1, PRDM7, ARID5B, RP11-109N23.5, RP11-616K22.1
